RPS19BP1 (Homo sapiens): relations recorded in curated interaction databases

RPS19BP1 interacts with A2ML1 (BioGRID) [PMID 33961781]; ACTBL2 (BioGRID) [PMID 33961781]; ACTR10 (IntAct/BioGRID) [PMID 28514442, 33961781]; ACTR1B (IntAct/BioGRID) [PMID 28514442]; ADAMTSL4 (IntAct/BioGRID) [PMID 32296183]; ADNP (BioGRID) [PMID 24981860]; ALOX12B (BioGRID) [PMID 33961781]; ALOXE3 (BioGRID) [PMID 33961781]; APOD (BioGRID) [PMID 33961781]; AZGP1 (BioGRID) [PMID 33961781]; BLMH (BioGRID) [PMID 33961781]; CAPNS2 (BioGRID) [PMID 33961781]; CASP14 (BioGRID) [PMID 33961781]; CBX1 (IntAct/BioGRID) [PMID 24981860, 26496610]; CBX3 (IntAct/BioGRID) [PMID 24981860]; CCDC71L (BioGRID) [PMID 24981860]; CDC14B (BioGRID) [PMID 27432908]; CFTR (IntAct) [PMID 31324722]; CHAF1A (BioGRID) [PMID 24981860]; CHAF1B (BioGRID) [PMID 24981860]; CHAMP1 (BioGRID) [PMID 24981860]; CHD4 (BioGRID) [PMID 24981860]; CPA4 (BioGRID) [PMID 33961781]; CYSRT1 (IntAct/BioGRID) [PMID 32296183]; DCTN1 (IntAct/BioGRID) [PMID 28514442, 33961781].
RPS19BP1 interacts with DCTN2 (IntAct/BioGRID) [PMID 28514442]; DCTN3 (IntAct/BioGRID) [PMID 28514442, 33961781]; DCTN4 (IntAct/BioGRID) [PMID 28514442]; DCTN6 (IntAct/BioGRID) [PMID 28514442, 33961781]; DSN1 (BioGRID) [PMID 24981860]; EZH2 (BioGRID) [PMID 27634302]; FAN1 (BioGRID) [PMID 27432908]; FBL (BioGRID) [PMID 34079125]; FBXO7 (BioGRID) [PMID 27503909]; FGD1 (IntAct/BioGRID) [PMID 32203420]; FLG2 (BioGRID) [PMID 33961781]; FOXA1 (BioGRID) [PMID 27926873]; FTSJ1 (IntAct/BioGRID) [PMID 26496610]; HAL (BioGRID) [PMID 33961781]; KBTBD6 (IntAct/BioGRID) [PMID 28514442, 33961781]; KBTBD7 (IntAct/BioGRID) [PMID 28514442, 33961781]; KIF24 (IntAct/BioGRID) [PMID 26496610]; KLK7 (BioGRID) [PMID 33961781]; KRT31 (IntAct/BioGRID) [PMID 32296183]; KRTAP1-1 (IntAct/BioGRID) [PMID 32296183]; KRTAP1-3 (IntAct/BioGRID) [PMID 32296183]; KRTAP10-3 (BioGRID) [PMID 25416956]; KRTAP10-8 (IntAct/BioGRID) [PMID 32296183]; LIG4 (BioGRID) [PMID 22990118]; LRIF1 (BioGRID) [PMID 24981860].
RPS19BP1 interacts with MIS12 (BioGRID) [PMID 24981860]; MTMR2 (BioGRID) [PMID 27432908]; MTUS2 (IntAct/BioGRID) [PMID 32296183]; MYC (BioGRID) [PMID 35013218]; MYCN (BioGRID) [PMID 35013218]; NBPF19 (BioGRID) [PMID 32296183]; NCBP3 (IntAct) [PMID 26382858]; NCCRP1 (BioGRID) [PMID 33961781]; NDUFS6 (BioGRID) [PMID 33961781]; NOTCH2NLA (BioGRID) [PMID 32296183]; NOTCH2NLC (IntAct) [PMID 32296183]; NR3C1 (BioGRID) [PMID 31182584]; NSL1 (BioGRID) [PMID 24981860]; PLEKHA4 (BioGRID) [PMID 31091453]; PMF1 (BioGRID) [PMID 24981860]; POGZ (BioGRID) [PMID 24981860]; POLR3E (IntAct/BioGRID) [PMID 26496610]; PTBP3 (IntAct) [PMID 22575643]; PTP4A1 (BioGRID) [PMID 27432908]; PTP4A2 (BioGRID) [PMID 27432908]; PTPN22 (BioGRID) [PMID 27432908]; PTPN6 (BioGRID) [PMID 27432908]; PTPN7 (BioGRID) [PMID 27432908]; RAF1 (BioGRID) [PMID 36244648]; RC3H2 (BioGRID) [PMID 30209976].
RPS19BP1 interacts with RECQL4 (BioGRID) [PMID 29229926]; RNF2 (BioGRID) [PMID 24457600]; RNGTT (BioGRID) [PMID 27432908]; RPS19 (HPRD) [PMID 16289379]; SDR9C7 (BioGRID) [PMID 33961781]; SERPINA12 (BioGRID) [PMID 33961781]; SERPINB3 (BioGRID) [PMID 33961781]; SERPINB7 (BioGRID) [PMID 33961781]; SIAH1 (IntAct/BioGRID) [PMID 25416956]; SIRT1 (IntAct/BioGRID) [PMID 17964266, 23382074, 24681097, 26113041, 34163012]; TBX5 (BioGRID) [PMID 35182466]; TGM1 (BioGRID) [PMID 33961781]; TGM3 (BioGRID) [PMID 33961781]; TP53 (IntAct) [PMID 17964266]; TRIM28 (BioGRID) [PMID 29955894]; UFL1 (BioGRID) [PMID 32807901]; ZRANB1 (BioGRID) [PMID 35944360].